# gait apraxia

Organism: Homo sapiens
Source: Harmonizome dataset DISEASES Text-mining Gene-Disease Association Evidence Scores
Set type: disease
Association: gene-disease associations from automated text-mining of biomedical literature
Measurement: association by text-mining

Genes (7):
- SLC25A20 (solute carrier family 25 member 20)
- CDKL5 (cyclin dependent kinase like 5)
- CDR2 (cerebellar degeneration related protein 2)
- MECP2 (methyl-CpG binding protein 2)
- GRN (granulin precursor)
- CBS (cystathionine beta-synthase)
- ACHE (acetylcholinesterase (Yt blood group))
